Gene list: PMC8769308-pone.0260584.s007.docx-0-B Common Down-Regulated Genes Between Brain And Lung Metastasis
Species: Homo sapiens
Database: Enrichr library Rummagene signatures
Study: PMC8769308
Set type: gene sets mined from supplementary tables of open-access papers
Resource: https://rummagene.com/

Labelled down (135):
AREG DRC11 CLIC3 NYAP2 CLDN4 IFI27L2 HSD3B1 B3GNT8 PSG8 LRRC61 MYCBPAP VTN JAG2 HSPB8 PSG1 JCAD SORL1 CCDC74A CEACAM5 CXCL16 CNKSR1 PRELP GSN COL1A2 IL1RN
PRSS3 CEACAM1 LAIR2 SLC34A3 IFI27L1 TMEM130 FOLR1 SERPINA1 TNFSF10 TP53I11 NXF3 AQP1 CFP C2 IFI27 FPR1 PSG6 VWA1 ARSI ANGPTL2 ASTN1 CEACAM6 CYGB RNASE1 CCDC74B
GGTLC3 MVB12B CLDN2 SUSD2 SCNN1A APCS PSG7 KEL SLC30A10 LAIR1 CX3CL1 RARRES2 GGTLC2 LGALS12 TNS4 GGT3P CRACDL PLXNA4 CMPK2 SPINK4 RBM47 PLEKHS1 GGT1 RFLNA SNCG
MUC1 RNF224 SACK1H PRSS2 PSG9 FAM107A PRSS3P2 HSD3B2 ZP3 GGTLC1 PCDH1 SPON2 PRSS1 CEACAM21 EPHX2 PBX1 RSAD2 GGT2P ATP1A2 KIF26B CRTAM TRIM29 TTLL2 RAB7B PLAAT5
CST6 ADGRF1 VSTM4 LBH CPNE7 SLC29A4 ANXA8 ADAM28 TSPOAP1 PSG4 CNGA1 SEMA5A SLC7A4 ABCA1 GASK1B CCDC3 SLC13A3 FANK1 UNC5B ANXA8L1 PI16 SYT12 SOST CAMK2A PRDM16
CYP1B1 CEACAM7 CREG2 ACTBL2 HTRA3 PSG3 ALOX5 ATP2B2 KNDC1 LUM
